Gene list: TG(14:0/18:3(9Z,12Z,15Z)/22:5(4Z,7Z,10Z,13Z,16Z))
Species: Homo sapiens
Database: Harmonizome dataset HMDB Metabolites of Enzymes
Link: http://www.hmdb.ca/metabolites/HMDB42773
Set type: metabolite
Association: protein-metabolite associations by manual literature curation
Measurement: association by literature curation

Genes (34):
- APOA1 (apolipoprotein A1)
- APOA4 (apolipoprotein A4)
- APOA5 (apolipoprotein A5)
- APOB (apolipoprotein B)
- APOC3 (apolipoprotein C3)
- APOE (apolipoprotein E)
- CD36 (CD36 molecule (CD36 blood group))
- CEL (carboxyl ester lipase)
- CES1 (carboxylesterase 1)
- CETP (cholesteryl ester transfer protein)
- CPT1A (carnitine palmitoyltransferase 1A)
- CPT1B (carnitine palmitoyltransferase 1B)
- CPT2 (carnitine palmitoyltransferase 2)
- DGAT1 (diacylglycerol O-acyltransferase 1)
- DGAT2 (diacylglycerol O-acyltransferase 2)
- LIPA (lipase A, lysosomal acid type)
- LIPC (lipase C, hepatic type)
- LIPE (lipase E, hormone sensitive type)
- LIPF (lipase F, gastric type)
- LIPG (lipase G, endothelial type)
- LPL (lipoprotein lipase)
- MGLL (monoglyceride lipase)
- MOGAT1 (monoacylglycerol O-acyltransferase 1)
- MOGAT2 (monoacylglycerol O-acyltransferase 2)
- MOGAT3 (monoacylglycerol O-acyltransferase 3)
- MTTP (microsomal triglyceride transfer protein)
- P4HB (prolyl 4-hydroxylase subunit beta)
- PLB1 (phospholipase B1)
- PNLIP (pancreatic lipase)
- PNLIPRP1 (pancreatic lipase related protein 1)
- PNLIPRP2 (pancreatic lipase related protein 2 (gene/pseudogene))
- PNPLA3 (patatin like domain 3, 1-acylglycerol-3-phosphate O-acyltransferase)
- PNPLA4 (patatin like domain 4, phospholipase and triacylglycerol lipase)
- SLC27A1 (solute carrier family 27 member 1)
